# mRNA splicing, via spliceosome

Organism: Candida parapsilosis CDC317
Source: Gene Ontology annotations
Aspect: biological process
Evidence codes: IEA electronic annotation

The joining together of exons from one or more primary transcripts of messenger RNA (mRNA) and the excision of intron sequences, via a spliceosomal mechanism, so that mRNA consisting only of the joined exons is produced.

Genes annotated directly: acts upstream of or within, IEA (12):
CPAR2_102650, CPAR2_108080, CPAR2_201390, CPAR2_501120, CPAR2_501980, CPAR2_504160, CPAR2_807940, PRP3, PRP45, PRP8, SLU7, SWD3

Further genes annotated to more specific terms (15):
CPAR2_105570 CPAR2_206060 CPAR2_211300 CPAR2_403050 CPAR2_104700 CPAR2_212240 ISY1 CPAR2_207820 CPAR2_104350 SMD3 CPAR2_602800 CPAR2_303140 CPAR2_800870 CPAR2_104480 DBR1

Identifier: GO:0000398
Synonyms: nuclear mRNA splicing, via spliceosome
Parent terms: is a RNA splicing, via transesterification reactions with bulged adenosine as nucleophile; is a mRNA processing
Child terms with annotated genes: spliceosomal complex assembly (1); spliceosomal snRNP assembly (6); mRNA cis splicing, via spliceosome (13)
